Organism: Mus musculus
Source: Gene Ontology annotations
Aspect: biological process
Evidence codes: IDA direct assay

Genes annotated directly (2):
- Etv2 (ets variant 2): acts upstream of or within, IDA PMID:18462699
- Mixl1 (Mix paired-like homeobox): acts upstream of or within, IDA PMID:16403910 | involved in, IDA PMID:19711456

GO term: positive regulation of mesoderm development
Any process that activates or increases the frequency, rate or extent of mesoderm development.
Identifier: GO:2000382
Parent terms: is a positive regulation of developmental process; is a regulation of mesoderm development
Regulates: positively regulates mesoderm development
